positive regulation of T cell differentiation
Homo sapiens, Gene Ontology annotations

Any process that activates or increases the frequency, rate or extent of T cell differentiation.

Identifier: GO:0045582
Synonyms: positive regulation of T lymphocyte differentiation; positive regulation of T-cell differentiation; positive regulation of T-lymphocyte differentiation; up regulation of T cell differentiation; up-regulation of T cell differentiation; upregulation of T cell differentiation
Parent terms: is a regulation of T cell differentiation; is a positive regulation of lymphocyte differentiation; is a positive regulation of T cell activation
Regulates: positively regulates T cell differentiation
Child terms with annotated genes: positive regulation of T cell differentiation in thymus (7); positive regulation of memory T cell differentiation (9); positive regulation of cytotoxic T cell differentiation (2); positive regulation of gamma-delta T cell differentiation (4); positive regulation of regulatory T cell differentiation (20); positive regulation of alpha-beta T cell differentiation (43); positive regulation of pro-T cell differentiation (1)
Aspect: biological process
Evidence codes: IBA biological aspect of ancestor; IDA direct assay; IEA electronic annotation; IMP mutant phenotype; ISS sequence or structural similarity; NAS non-traceable author statement

Genes annotated directly (26):
- ACTB (actin beta): involved in, NAS PMID:12110891
- ACTL6A (actin like 6A): involved in, NAS PMID:12110891
- ACTL6B (actin like 6B): involved in, NAS PMID:12110891
- ARID1A (AT-rich interaction domain 1A): involved in, NAS PMID:12110891
- ARID1B (AT-rich interaction domain 1B): involved in, NAS PMID:12110891
- ARID2 (AT-rich interaction domain 2): involved in, NAS PMID:12110891
- BRD7 (bromodomain containing 7): involved in, NAS PMID:12110891
- IL2RG (interleukin 2 receptor subunit gamma): involved in, NAS PMID:10367898
- IL36B (interleukin 36 beta): involved in, IBA
- IL4 (interleukin 4): involved in, IDA PMID:20554961
- IL7 (interleukin 7): involved in, NAS PMID:10367898; ISS
- IL7R (interleukin 7 receptor): involved in, NAS PMID:10367898
- PBRM1 (polybromo 1): involved in, NAS PMID:12110891
- PHF10 (PHD finger protein 10): involved in, NAS PMID:12110891
- RHOH (ras homolog family member H): involved in, IMP PMID:22850876
- SMARCA2 (SWI/SNF related BAF chromatin remodeling complex subunit ATPase 2): involved in, NAS PMID:12110891
- SMARCA4 (SWI/SNF related BAF chromatin remodeling complex subunit ATPase 4): involved in, NAS PMID:12110891
- SMARCB1 (SWI/SNF related BAF chromatin remodeling complex subunit B1): involved in, NAS PMID:12110891
- SMARCC1 (SWI/SNF related BAF chromatin remodeling complex subunit C1): involved in, NAS PMID:12110891
- SMARCC2 (SWI/SNF related BAF chromatin remodeling complex subunit C2): involved in, NAS PMID:12110891
- SMARCD1 (SWI/SNF related BAF chromatin remodeling complex subunit D1): involved in, NAS PMID:12110891
- SMARCD2 (SWI/SNF related BAF chromatin remodeling complex subunit D2): involved in, NAS PMID:12110891
- SMARCD3 (SWI/SNF related BAF chromatin remodeling complex subunit D3): involved in, NAS PMID:12110891
- SMARCE1 (SWI/SNF related BAF chromatin remodeling complex subunit E1): involved in, NAS PMID:12110891
- XBP1 (X-box binding protein 1): involved in, IDA PMID:11460154
- ZAP70 (zeta chain of T cell receptor associated protein kinase 70): acts upstream of or within, IDA PMID:7630421 | involved in, IEA

Genes annotated directly: involved in, IEA (5):
RAG1, CD27, PIK3R6, IL2, IL2RA

Genes annotated directly: involved in, ISS; IEA (4):
MDK, ZMIZ1, ZBTB1, GATA3

Complexes and other annotated entities (11):
- Interleukin-7 mIL7R-IL2RG receptor-ligand signalling complex: involved in, NAS PMID:10367898
- SWI/SNF ATP-dependent chromatin remodeling complex, ACTL6B-ARID1A-SMARCA2 variant: involved in, NAS PMID:12110891
- SWI/SNF ATP-dependent chromatin remodeling complex, ACTL6B-ARID1A-SMARCA4 variant: involved in, NAS PMID:12110891
- SWI/SNF ATP-dependent chromatin remodeling complex, ACTL6A-ARID1A-SMARCA2 variant: involved in, NAS PMID:12110891
- SWI/SNF ATP-dependent chromatin remodeling complex, ACTL6A-ARID1B-SMARCA2 variant: involved in, NAS PMID:12110891
- SWI/SNF ATP-dependent chromatin remodeling complex, ACTL6B-ARID1B-SMARCA4 variant: involved in, NAS PMID:12110891
- Polybromo-associated SWI/SNF ATP-dependent chromatin remodeling complex, ACTL6B variant: involved in, NAS PMID:12110891
- SWI/SNF ATP-dependent chromatin remodeling complex, ACTL6B-ARID1B-SMARCA2 variant: involved in, NAS PMID:12110891
- SWI/SNF ATP-dependent chromatin remodeling complex, ACTL6A-ARID1B-SMARCA4 variant: involved in, NAS PMID:12110891
- SWI/SNF ATP-dependent chromatin remodeling complex, ACTL6A-ARID1A-SMARCA4 variant: involved in, NAS PMID:12110891
- Polybromo-associated SWI/SNF ATP-dependent chromatin remodeling complex, ACTL6A variant: involved in, NAS PMID:12110891

Further genes annotated to more specific terms (67):
- ADAM8 (ADAM metallopeptidase domain 8)
- AMBRA1 (autophagy and beclin 1 regulator 1)
- ANXA1 (annexin A1)
- AP3B1 (adaptor related protein complex 3 subunit beta 1)
- BCL6 (BCL6 transcription repressor)
- BRD2 (bromodomain containing 2)
- BRD4 (bromodomain containing 4)
- CBFB (core-binding factor subunit beta)
- CCL19 (C-C motif chemokine ligand 19)
- CD46 (CD46 molecule)
- CD80 (CD80 molecule)
- CD86 (CD86 molecule)
- CR1 (complement C3b/C4b receptor 1 (Knops blood group))
- DUSP10 (dual specificity phosphatase 10)
- EP300 (EP300 lysine acetyltransferase)
- FOXO3 (forkhead box O3)
- FOXP3 (forkhead box P3)
- GLI2 (GLI family zinc finger 2)
- GLI3 (GLI family zinc finger 3)
- GPR65 (G protein-coupled receptor 65)
- HLA-DRA (major histocompatibility complex, class II, DR alpha)
- HLA-DRB1 (major histocompatibility complex, class II, DR beta 1)
- HLA-G (major histocompatibility complex, class I, G)
- IHH (Indian hedgehog signaling molecule)
- IL12B (interleukin 12B)
- IL12RB1 (interleukin 12 receptor subunit beta 1)
- IL18 (interleukin 18)
- IL23A (interleukin 23 subunit alpha)
- IL23R (interleukin 23 receptor)
- IL4I1 (interleukin 4 induced 1)
- KAT5 (lysine acetyltransferase 5)
- KLHL25 (kelch like family member 25)
- LEF1 (lymphoid enhancer binding factor 1)
- LILRB2 (leukocyte immunoglobulin like receptor B2)
- LILRB4 (leukocyte immunoglobulin like receptor B4)
- MALT1 (MALT1 paracaspase)
- MIR21 (microRNA 21)
- NCKAP1L (NCK associated protein 1 like)
- NFKBID (NFKB inhibitor delta)
- NFKBIZ (NFKB inhibitor zeta)
- NKAP (NFKB activating protein)
- NLRP3 (NLR family pyrin domain containing 3)
- OPA1 (OPA1 mitochondrial dynamin like GTPase)
- PCK1 (phosphoenolpyruvate carboxykinase 1)
- PNP (purine nucleoside phosphorylase)
- PRKCZ (protein kinase C zeta)
- RARA (retinoic acid receptor alpha)
- RASGRP1 (RAS guanyl releasing protein 1)
- RHOA (ras homolog family member A)
- RUNX1 (RUNX family transcription factor 1)
- RUNX3 (RUNX family transcription factor 3)
- SART1 (spliceosome associated factor 1, recruiter of U4/U6.U5 tri-snRNP)
- SHH (sonic hedgehog signaling molecule)
- SOCS1 (suppressor of cytokine signaling 1)
- SOCS5 (suppressor of cytokine signaling 5)
- SOX12 (SRY-box transcription factor 12)
- SOX13 (SRY-box transcription factor 13)
- SOX4 (SRY-box transcription factor 4)
- TESPA1 (thymocyte expressed, positive selection associated 1)
- TGFB1 (transforming growth factor beta 1)
- TGFBR2 (transforming growth factor beta receptor 2)
- TNFSF4 (TNF superfamily member 4)
- TNFSF9 (TNF superfamily member 9)
- VNN1 (vanin 1)
- VSIR (V-set immunoregulatory receptor)
- ZBTB16 (zinc finger and BTB domain containing 16)
- ZBTB7B (zinc finger and BTB domain containing 7B)
